# RFX3 (regulatory factor X3)

Organism: Homo sapiens
Source: GTRD 20.06
Method: at least one ChIP-seq meta-cluster of the factor in the promoter, -1000 to +100 bp from the transcription start site

Bound genes (2687):
UBA5, ENSG00000268173, QTRT1, IFT81, PPP1R37, EXTL2, FHIP1A, FLACC1, UVSSA, TNRC6C, AL132801.1, JSRP1, FCHO1, AC007686.2, REPIN1, LINC01909, RASSF7, OSBP2, CETN2, C16orf86, FAM86C1P, ENSG00000268858, DNMT3A, RAB28, NUP62CL,
PNRC1-DT, CYTH2, USP54, FRG1, AC090607.5, TTC23L-AS1, RPL36, UBXN10, LOC101929657, PCSK4, H4C3, TMEM218, DLGAP5, PCM1, PRMT5, CCDC191, MOSPD2, BMF, DLX2, ZER1, CFAP99, ASB7, COPZ1, KCTD13, XRCC2,
C4orf33, DENND6B, LMBRD1, PPME1, LDLRAD2, AL137027.1, RAB11FIP2, AL020997.2, PMFBP1, TAF1B, TLCD3B, ENSG00000234678, LL0XNC01-250H12.3, DIS3, LCORL, LKAAEAR1, POLD3, ETV4, LAX1, UBE2D3, MED9, ERLN, NACAD, RALGAPA1, CBX5,
OTUD4, ENSG00000206417, CEP120, CEBPB, SLC60A2-DT, NPHS1, CHD2, RN7SKP175, GOT1, TMEM120A, COPS3, LINC01126, ENSG00000277108, SLC25A3, AL691482.3, WDR36, RAB40B, MAPK8IP2, RFX4, ENSG00000278013, TMEM209, SOCS4, ENSG00000269139, ABHD2, EOLA1,
TTC8, INHBE, AC128687.2, APOC2, ESYT1, ENSG00000231856, SPATA17, DTWD1, ABITRAM, HEG1, TRMT1L, ZNF664, ENSG00000245156, PPP2R5E, TNPO1, SNORD49A, TRUB2, MYG1, RSPRY1, HPCAL4, COQ7-DT, USP21, RN7SL684P, NPDC1, SCRT1,
BCO2, DNAH7, ENSG00000272994, WDR45B, RNF5, ARV1, CELF6, CAP1, MYH10, AC010319.3, BRWD3, KIF27, HEATR6, PHF5A, CYB5D2, TTLL9, AC002310.2, EFCAB7, ENSG00000251569, CNOT10, NBR2, SIDT2, INTU, XRN2, ENSG00000228274,
POLD2, TEX46, BBS4, TXNRD2, AAGAB, ZKSCAN2, LINC01970, SNHG10, SCML4, NIM1K, SLF1, C17orf100, DDX3X, AL592494.2, PRMT5-DT, MUL1, ENSG00000272663, RAB27A, TCTN2, TRIB1, EPB41L4A, RPH3A, ENSG00000246250, TDP1, SKIC8,
MVK, ENSG00000228624, GAR1-DT, SPA17, CHRNA1, VGF, CINP, ZNF148, MEF2A, GFPT2, MIR4453HG, SELENOF, NR2F6, BBX, COPS8, TAGAP-AS1, ZNF20, CFAP161, MASP1, CFAP96, ADGRG1, CFAP20DC, CCDC39-AS1, MLF1-DT, MSH5,
KATNAL2, SSX2IP, THBS3, CSNK1G2, TRAPPC2L, HNRNPH2, CDC14A, ENSG00000272888, Y_RNA, IFT122, TTC3, FAM221B, RHPN1, PPT2-EGFL8, IPO11, SLC35A2, UBL3, SMG1P3, LINC02873, KLHDC10, TTC4, JUND, ZNF862, FZR1, NEK10,
AL513320.1, BLCAP, TMEM254, SIPA1L1, ENSG00000230091, AL356019.1, PLXNB1, ANKEF1, CEP41, HNRNPF, FOXP4, TMEM9, MIR132, KIAA0319, IFT54, ALDH1A2, CENPF, LINC01708, CTXN1, MED23, JUN, TOB2, CENPH, RNF6, EFHC2,
AHI1-DT, CFAP299, TUB, CST3, ARL16, ENSG00000283251, PSMF1, OPRM1, AC011468.5, MPC1, CABCOCO1, OR2F1, SF3A3, PIGX, EIF3I, TUSC2, ENSG00000205622, CDC37L1-DT, NOL4, CCDC148, THAP10, DEDD2, RASAL2-AS1, KIF20B, SERTAD3,
BABAM2, CAT, LINC01091, SLX9, NDRG4, TMEM231, AL137802.2, TSEN2, CDKN1A, MAPKBP1, PSMB5, SACK1H, ENSG00000133961, LINC00485, BBS9, TPRG1L, ENSG00000259687, BFSP1, ENSG00000261313, MYADM, ACSL6, SRSF7, CSTPP1, ATR, SAMD4B,
NME6, RBM4, LOC105371129, PNRC1, DNAI3, KIAA0753, ENSG00000264914, U2AF2, ZNF571, MSANTD1, MNS1, DYRK3-AS1, IFT22, KIAA0825, LENG8-AS1, ANKRD54, CELSR1, CEP83-DT, FAM110A, TUFM, CCDC81, KIF6, KIF23-AS1, CIMIP6, FUZ,
RIC8B, NME9, EFTUD2, ADSS1, DNAJC27, ENSG00000253917, ADAT2, POLR3F, RSPH3, VPS13C, RAB3IP, SNRPB, NUMA1, LINC01973, TEX9, YWHAE, EPS8, C2CD4A, KLHL28, AC103724.3, DNAI7, TBC1D19, RFX3, EIF2S3, MFSD6,
CCDC107, SPATA7, UFM1, ZNF76, DNAH10, DNAAF6, SYT7, ARHGEF40, TMEM95, PDXP-DT, STAT1, IPO8, MAP3K12, MORN5, E4F1, FAM151B-DT, POU2F2, SYBU, LOC105372253, SNORD25, STOML2, GALNS, AP001062.2, GOLGA2, LIAT1,
NDUFA8, MIR219A1, USP37, PFKM, NEMP1, ENSG00000272741, EFCAB10, CITED2, SNAPC4, ACAD11, ENSG00000257763, EFCAB11, AL139035.1, ENSG00000236677, CWF19L2, BIN3, PLEKHM3, AL390866.1, AC013546.1, KLC1, CDIP1, HSP90AB1, BAIAP3, ENSG00000257489, ALKBH4,
CMTR2, TOMM22, SUGT1-DT, AC025048.1, TMEM181, ENSG00000130703, ENSG00000235084, MDH1, USP6NL, FASN, ENSG00000224157, ENSG00000255507, ENSG00000279407, TRMT5, LOX, CCP110, GNB2, ZNF594, CCDC66, MICOS13, COPB2, AOPEP, USP30, XPNPEP3, PPP5C,
CFAP410, HHATL, FGGY, TTC12, KMT2B, PPP1R42, KATNAL1, PIGT, AXDND1, AC100788.1, EIF4A2, PHLDB1, ENSG00000246898, PTMS, EDEM3, CALML4, PEX3, PRKAR2B, DCAF6, SIX3, MTX1, AC120498.9, SF3A1, MAFA, ENSG00000283156,
ENSG00000259164, MPC2, TECPR2, CCDC121, BTD, MAP3K19, ZCCHC8, ID1, RPL30, BSN-DT, PHACTR1, TNRC6A, LRWD1, MAP3K14, C16orf96, SUGT1, CCNB1IP1, WWOX, TRIQK, E2F8, ATP2B4, EMC4, TSG101, ZNF805, BCAP31,
C11orf68, ENSG00000266501, CRTC1, HSPH1, CIPC, BTBD19, ARFIP1, CEP19, NAT14, HSPA1B, FER, SMG8, FBF1, DNAAF2, CCPG1, SIK2, CCDC74B, AP002478.2, RSRC2, ENSG00000274874, ENSG00000283619, ENSG00000268230, ENSG00000237021, WDR31, ZNF398,
TPM1, CUL7, FAAP20, TDRP, HADHB, GPATCH4, NQO1, MIR5091, ENSG00000203441, NR1H3, APPL2, UQCC4, ABLIM3, TMEM107, BSG, SFR1, CISD2, FAAP24, LRRIQ1, ZNF84-DT, ACTL6B, KLF2-DT, PIK3R4, TREX1, RER1,
ENSG00000283549, MSL3, FHIP1A-DT, ZEB1, CCNB1, ATP6V0D1-DT, PNKD, GPR107, CCDC57, SPATA24, FBXL13, FBXW8, KLHDC8B, STRIP1, ENSG00000213204, TCFL5, ANKRD34A, PLTP, PDE4C, TDRD3, TSPAN19, TMEM222, POMGNT2, MED31, EPCIP,
EFHB, RPL23AP82, LRRC37A5P, ENSG00000267334, DAW1, GABARAPL2, NLRP14, COIL, LRRC34, C11orf97, FBXO15, LRRC56, HSPA8, CALM2, ENSG00000279259, MORN1, PLEKHG5, EEIG1, CNGA4, MSH2, AC108751.4, KTI12, FRG1-DT, EIF4A1, GTF3A,
LINC00970, HM13, VTI1B, MED25, SNHG29, TMEM67, CACYBP, ERICH6-AS1, ENSG00000249898, PPP1R16A, BDP1, L3MBTL2, POLRMT, ENSG00000259467, ENSG00000213160, PELI1, TIMM23B, ENSG00000227573, TAF7, GEMIN6, ENSG00000224311, ZMYND10, ITFG2, BTBD9, MIR4664,
UPRT, CCDC170, STX12, ENSG00000281741, ZFP36L2, CHRNB2, MIR4488, AL356441.1, TSGA10, ASPDH, IFT172, DMWD, AL121944.1, DPCD, LRRC49, SQLE, UTRN, AP1M1, IFT57, IER5, SMARCE1, RNF141, PDE8B, CCDC157, SCUBE2,
DLX2-DT, ATAD3A, RAB4A, AL645941.3, ANKRD34C-AS1, ZNF615, CFAP418, PCSK1, FAM174A-DT, FAM86GP, SPRED2, ABCB8, ENSG00000183514, ANO3, TOR3A, AC008686.1, MNAT1, ENSG00000278952, ATOSA, IFT80, ZNRF1, GMPPB, MLST8, BTRC, NBR1,
TRIT1, ERICH6, CCDC88A, GPR158, BUD13, GSX1, SCG3, LRRC43, JPX, DLL1, SAXO1, AL390816.2, PPP1R11, MMP17, CFAP46, CFAP77, EFHD2, ID2-AS1, CSNK1A1, AL136361.1, CASP9, ZKSCAN2-DT, ALDOA, RNVU1-15, APOH,
DYNC2I1, AC026765.2, CFAP184, HNMT, GON7, CALR3, CEP126, SPARC, SEC16A, C2orf15, WDPCP, ENOSF1, RPGR, MICOS10-DT, WDR38, CFAP90, EMC3, NEUROD4, DNAAF5, STX8, VWC2L, BBIP1, ENSG00000269145, PPP1R3C, AC022098.4,
B9D2, PRRT1, TOR1AIP1, ENSG00000223546, YIPF2, ACAP2, DYNC2LI1, RPL23AP21, EIF2B2, DMXL2, SEZ6L2, ELP1, ENSG00000237945, TDG, LRRC27, ZNF768, SUN2, EML6, ODF2L, TF, CRIP2, ZNF3, PGRMC2, PCLAF, NKAIN1,
SYT5, CYB5R4, TTLL5, HSD17B12, GNL2, CTSA, DSTN, ETV1, COQ10A, CFB, RSPH4A, PARG, ZNF584, ENSG00000267408, VWA7, CEP43, TBCEL, CIRBP, PLEKHG2, CHGB, CPNE2, RNF115, IPO4, E2F5, UBE2I,
SLC25A37, NDUFAF3, CYB5B, ZNF646, PDCD6, PITPNA, SH2B1, HIGD2B, ZFP90, ENSG00000247735, ANKRD13D, DNAJC10, COPB2-DT, SHOC2, MOCS3, LCLAT1, TCTN1, STAT5B, C9orf43, TMPRSS7, AC008738.1, PEG3, HIC1, HMG20B, TPD52L2,
ETFRF1, NACA, OGDHL, ENSG00000270604, PCGF1, TAT-AS1, RABL2B, FAM187A, KIF23, PASK, AGMAT, RSPH1, EIF2D, SPOP, HSPBP1, VPS25, SFI1, RTL5, MRPS10, RASAL2, RN7SL653P, THBS3-AS1, SNAP25-AS1, LINC00528, OTUD6B,
RXRB, MIR4638, CCDC89, TEX264, SNRPF-DT, MINDY1, MIR3188, ERGIC3, LTV1, LTBP4, PARS2, RNF130, COBL, DYNC2I2, AP3M2, TOMM70, ACTR1B, PACRGL, CAPS2, MOK, SLC25A14, SHARPIN, PEF1, RUFY2, ZGRF1,
AC008764.6, CTBP1, ZNF184, SMARCAD1-DT, TRIP4, ATP1A1, ZEB1-AS1, SH3BGR, POFUT2, NUBPL, BLZF1, PFDN5, NCOA5, TAPBP, AURKA, PNMA1, ENTPD5, SORBS2, ASB4, MIER1, CP, COG1, MITD1, GARRE1, BBS5,
CLIC1, EML2, ANKFY1, GPR6, TMEM115, LARGE1, RGS5, ACE2-DT, IRAG1-AS1, AP2S1, PTPDC1, PROSER2-AS1, DRC8, MEAF6, KLF10, IGSF9, FAM222A, TMX2, MSMO1, FAM161A, XRRA1, ENSG00000229766, RPL35A, ENSG00000279048, TMED5,
RAB36, ARMC10, DIDO1, COPS7B, ISLR2, CDK10, VAT1, IGLV5-37, EPN1, WDR11, TACO1, ZIM2, CFAP74, ENSG00000235790, RBKS, TSR1, C11orf52, NSFL1C, HACL1, PTGES3L-AARSD1, KCNH3, RPL34-DT, SPATA6, CHD4, CNTRL,
SF1, KIFBP, SLC4A8-AS1, ZNF790, WDR13, FGF14-AS2, CFAP58-DT, FAM229B, SLC39A13, PTCH1, PKP4, VPS53, COQ7, ZNF775, PSMG4, NRAV, MYCBP, CFL1, ENSG00000271938, NME5, DCTN3, AP2A2, ENPP3, DNAAF4-CCPG1, AKR1A1,
MKS1, ENSG00000248925, AL121970.1, ARID4B, PTPN1, ENSG00000276141, MAP1A, LOC107986277, EBNA1BP2, FANCB, DALRD3, RPS29, RADIL, SGTA, CFAP263, COX4I1, EIF5, IP6K1, TTLL4, NDUFC2, SLC25A46, WHR1, NAA40, TMX2-CTNND1, LRRC10B,
NUDC, RNF20, MYPOP, DNAJA1, TTC21A, PGD, ANKRD45, NEK2-DT, AC099684.3, FBXO16, PPP1R7, DNAAF1, COX11, RILPL2, MICOS10, FAM219A, DIXDC1, GLRX5, ENSG00000255073, EIF5A2, RPS20P28, ALS2, MRPS14, COQ6, AL161785.3,
VNN3P, ENSG00000250938, TEKT1, ENO4, OTUD5, FNDC11, PGAP4, FAM86C2P, CD68, DUSP6, TXNL1, MRPL10, QARS1, WDR93, PYY, SNX13, KIF18A, RPP38, PARD6A, ERICH6B, PHC2, GPR137, TSPYL4, SMC3, TTC41P,
B9D1, ACAP1, ZKSCAN3, SPICE1, CATSPERG, LINS1, TCP11L2, COG7, ENSG00000251322, PIERCE2, VPS13A, THOP1, SMIM45, PLPP5, AL360268.1, DENND2B, PIERCE1, ARHGEF26-AS1, RP2, PKIG, FKRP, NCOA3, CEP162, ZNF875, GNAI2,
GAS5, MIR6790, PANK2, KCNB1, ARID5A, ENSG00000188223, LMLN, BARHL1, AJUBA, POR, LETM2, AK8, CFAP58, UBXN2B, PHTF1, CLCN3, MORN2, CCT7, PIH1D2, CDK2AP2, PSMD13, ELN-AS1, LINC02166, SGSM2, LINC01902,
TIMM21, SYT14, IFT56, SANBR, UBE2Z, FAM149B1, KCNAB2, APC2, RNF139, PDAP1, KIFC3, EFHC1, ZFAND4, AMZ2, RNF213-AS1, FAM120B, PTPN13, LASP1, TIGD4, ARHGEF26, EVI5L, MUC12, PLEKHB1, ADGRA1, ROPN1L,
CATIP, MANBAL, PNKP, RNU1-1, DHX16, DYNC2H1, PREPL, AC096637.1, PI16, HTR5A, ZNF165, RAN, ARL3, EDC3, ZNF446, MTRR, UBFD1, PAPLN, ZNF530, CAST, C12orf75, EID2B, ENSG00000279363, AGTRAP, FGF1,
KLHL18, ENSG00000283445, SPG21, DSE, LINC01431, NSMF, BRMS1, CTNNBL1, KIF17, APOO, C7orf57, MAFK, RAB4A-AS1, ENSG00000249846, WDR5B-DT, CTNNB1, STX18, OSCP1, MATCAP2, ARMC9, KIF3A, SMKR1, DNAAF3, AC104472.1, SARAF,
NKAP, FAM81B, SPNS1, SSBP4, ARMH4, CNOT8, SRC, KLHDC9, HES1, SNRPF, EGLN2, ENSG00000279742, BBS7-DT, AL161937.1, SNX5, NDUFAB1, MAST3, DHX57, RNF187, MAPK7, ERI2, AC011466.1, IK, MDH1B, SEZ6,
GET3, CFAP36, CCS, ENSG00000188002, THAP12, ENSG00000266824, CFAP157, BUD31, UTS2B, DCP1B, ENSG00000226644, EIF4ENIF1, PIK3R2, DPY19L1, AC007405.3, ENSG00000261067, SRRM3, ENSG00000282840, EMBP1, ZBTB45, CAMKMT, TMEM53, B4GALT3, MRPL30, MBD4,
TTLL6, SIX3-AS1, MBTPS2, LOC124900275, ENSG00000253819, CFAP107, HRAS, NICOL1, BBS12, OGFOD2, ENSG00000228750, KIF9, FAM86HP, ZBTB40, POMT2, GNL1, ZNF554, SOD2, AADACP1, FBRS, LRRC7, BRD3OS, PEBP4, UBXN11, ZSWIM2,
BCOR, DNTTIP1, HSPA12A, AMPD2, NKAPD1, ADGRB2, MAF1, INTS8, GLRA1, CFAP300, TM9SF4, CFAP44, TMEM232, DYNLT3, DYRK2, TMEM8B, RIN1, PNMA8C, CELF3, AL135902.2, HMGCS1, DNAI1, SNORD27, OGT, ENSG00000227589,
EFCAB12, RRP12, ABT1, AP3D1, CIBAR1-DT, FARS2, SENP1, YJU2B, DIS3L2, TAOK2, SIK3, RNF139-DT, ZNF548, ABI2, PIGB, LMAN2L, AL449423.1, ARMC2, PAPOLA, CDK7, RNF169, WHRN, DHX32, SNX25, ENSG00000267036,
LHFPL4, ZNF540, INTS5, VTRNA1-2, TNFRSF19, KLHL20, MCM7, SEC22C, ABCB9, LYRM2, DPAGT1, ENSG00000198211, PRKAR1A, TPST1, SPATA6L, DNAH12, DCLRE1B, PAQR4, CRYZL1, LINC01572, IFT74-AS1, SPAG8, KATNB1, DRC12, ARPC5,
NEGR1, MSH6, FSIP1, ENSG00000204060, ID2, SLC25A27, CCDC28A, CIBAR2, PDSS2, AC008735.2, ZSCAN5A, SYNE1, LYRM4, CLCN6, MINK1, AL139424.1, OXNAD1, IER3, ENSG00000273734, FAM86DP, DYNLL1, ENSG00000227036, TPM3, PTRH1, CHLSN,
DCDC1, TNFAIP1, SLC30A5, TMEM121, AGPAT5, RPS20, BRCA1, LOC127814295, NEK2, TMEM91, DPH3, FAM86JP, NEK11, BATF3, DZANK1, SLC1A5, DRC4, ANKS3, C11orf65, ACD, QSOX2, SLC38A6, C6orf120, LRGUK, RNY4P10,
SEPSECS, ENSG00000267120, ALKBH5, NDUFA5, PCGF2, EIF2S1, AK7, ZNF225-AS1, SNHG17, PSMC4, DDC-AS1, SEM1, CLBA1, TAF6, TTC16, YOD1, PLXNB2, ARHGEF37, CEP135, AP4B1, MAFG, MRPL1, ELAPOR1, FGF14-IT1, SPATA4,
DLG1, USP45, ERG28, WARS1, ARL13B, SOX30, COA8, PDE4A, LOC124903852, WDR7, CROCC2, TIMM29, AF111167.1, TRAPPC9, RPGRIP1L, SRSF1, SLC25A10, RIBC2, MEAK7, NDUFC2-KCTD14, DNAJC24, GORASP1, PCF11, ST3GAL2, WRNIP1,
CCDC83, TTC7A, DCUN1D3, PPP1R12C, C19orf53, QTRT2, DYNLT2B, BAIAP2-DT, ANGEL1, LOC124903629, ENSG00000263312, RMRP, ENSG00000252211, ING1, ACP2, ACTR6, RHPN1-AS1, PTCH2, IFTAP, REEP6, TUBB4B, ATP7B, OPRL1, ENSG00000257512, CCT2,
STRA6, DCUN1D4, PLIN5, RAD9A, AP002761.2, ENSG00000260806, HSPBAP1, CNIH2, GALNT2, ANKS1A, TBC1D32, ZNF487, CFAP54, RHBDD2, HDGF, SWSAP1, AC005342.1, AL138966.2, SVIL, PPIE, LCA5L, FKBPL, STMN3, RN7SKP92, TCTN3,
Z98752.4, SNHG1, LRRC74B, FAM47E-STBD1, AL031665.2, SPCS1, BTBD3, RNF157-AS1, PLOD3, IDH2, RAP2A, TIA1, ARL4A, UNC80, ZFYVE28, WDR35-DT, AC018653.1, PHF20, FAM86B1, AC012615.4, SMG7-AS1, MEIG1, NPPB, BAD, KMT5C,
NRP2, RUVBL1, SSBP2, ZZZ3, UQCC6, SCGN, PPM1N, SLC35E1, MIR325HG, MIS18BP1, FLJ33534, ENSG00000267751, SLC3A2, CCDC13, MTF1, TTC29, TRIM39, AP1S1, CFLAR, FHAD1, KPNA6, APLP1, ENSG00000226900, UBE2O, DENND2A,
AC008572.1, SWI5, CYP39A1, CXADR, STRN4, HGS, TAF1A-AS1, CEP290, CYB561, RPS17, MRPL34, PPM1E, SAXO4, BAIAP2, TP53BP1, ENSG00000279430, DNAJC16, NEURL4, PRRT2, RPF2, FOXN3, CHURC1, ZNF594-DT, PIN1, MRFAP1,
FAM86FP, PTDSS2, TMEM50B, ERF, DRC5, WDHD1, FAM76A, RAB11FIP4, TPPP3, TENT5C-DT, ENSG00000280187, RNU6-92P, PNPT1, MILIP, FBXW7, CCDC32, CCDC87, AC011445.2, RPL32P27, MRPL39, ZNF214, CYP46A1, THTPA, LEKR1, AC079447.1,
DNAAF4, CYSLTR2, UBL7, EVL, NUDT2, AK9, THNSL1, BUD13-DT, ENSG00000261487, IP6K2, CCDC146, FMC1-LUC7L2, TH, IQCC, ORAI2, FTL, DRC9, SMARCD2, CASC2, PICK1, AC007780.1, PEX5, RANBP10, EMC8, RMND5A,
KNOP1, DERL1, HSPA1L, LINC01586, DUSP18, CFAP298-TCP10L, RIBC1, SIRT3, EBLN3P, SIAE, IFT20, RPL22L1, HRH3, NAA38, MID1IP1, BX284668.6, DHX38, LINC00929, ARID1A, C8orf48, ZNF599, PACSIN2, ENSG00000206145, UBN2, RTF2,
MICU3, ENKD1, HNRNPUL1, CDKN2D, FABP3, DYRK4, COQ4, ENSG00000259053, ARRDC4, ENSG00000256028, LOC102606466, TM9SF1, KIF18B, SLC25A35, TVP23C-CDRT4, KIF16B, C1orf159, ARL6, ENSG00000253477, CDK4, ENSG00000232104, METRN, ENSG00000279135, ARF3, CIB1,
ARMC3, ENDOV, TSLIG2, DRC3, RUFY1, LINC01629, MUS81, FAM204A, FPGT, NAA20, POLE3, RPTOR, AL139099.4, PLXDC1, LOC105379178, FSD1L, DRG2, DNAAF19, INO80B, ENSG00000264772, TEX52, AL353747.2, NAP1L1, SCLT1, AP001437.1,
C5orf15, LOC100128093, RPL34, LPIN2, SKAP2, GLA, GFER, ULK4, TFIP11, FHIP1B, ENSG00000267001, ARRDC3, BSCL2, GPR135, NDUFS3, ENSG00000225216, GSTZ1, LYRM1, MARCHF8, NME7, FTO, KNCN, CABIN1, IRS1, KBTBD4,
ENSG00000257135, UMAD1, POLR2I, CCDC18, COPS8-DT, SHQ1, YWHAQ, ALG10B, ENSG00000259867, GALK2, DHX15, ZNHIT2, CBX6, PCDH9, ENSG00000279283, ZNF24, SYS1, TUBA3FP, C5AR1, DOP1A, CFAP97, ACLY, EARS2, ENSG00000184414, ZFP91,
PEX16, EHD1, ZNF396, LOC105371430, ACYP1, LINC02863, KCNH6, ENSG00000267552, ACOX3, FOSB, ENSG00000250600, FANCI, RNF40, PSMA5, SRSF3, PIGQ, ZNF205, SEPTIN9, C12orf57, SUZ12, SLC27A1, CACNA2D4, EIF3G, AJM1, TMEM184A,
ENSG00000243583, E2F3, WDR35, MGAT1, C22orf23, HMGN2, ZNF431, RAB13, CDKL1, RPL23AP7, TOM1L2, RABL2A, ENSG00000249773, AMZ1, CTU1, LMNTD2-AS1, VRK3, CBX8, IFT52, PPP1R13B, CARD8, ENSG00000178882, MZF1, MAGOH, TM4SF19-AS1,
PRR3, RMI2, SSRP1, ENSG00000260285, IQANK1, TXNL4B, CCDC24, ENSG00000274430, WASHC2A, ZNF668, ASPHD1, FGF14, PRKN, PUM1, COMMD8, FMC1, FBXW9, ITSN1, SBNO1, SERPINE1, LINC01778, DIPK2A, DLG4, AC083843.2, WDR73,
MTHFR, AC127002.2, RAD23B, RPL19, FAM21EP, ENSG00000258968, AC107884.2, TOR2A, ASTE1, PAN3, RNU7-1, RND2, ALG11, CCDC92B, PPP1R21, HDAC2, ADISSP, XTBD1, MAP2, HSPB6, CFAP20, IQCE, TTC13, ENSG00000267477, DNAJC19,
KCNQ1OT1, WDR41, LRPAP1, FAM27C, GRIK5, CIMAP3, AC026401.1, VCP, NAA35, TSNAXIP1, MCL1, GLB1L, ZFAT, ENSG00000268889, VWA3A, KATNIP, SAXO2, ENSG00000280046, NOC2L, CFAP221, RIIAD1, C2CD3, RAB3IP-DT, WDR90, ENSG00000276784,
RPS27A, CFAP43, ENSG00000267340, ZNF627, SAXO6, ZBTB48, AL359397.1, TMEM234, MICU2, ENSG00000273269, FAM185A, AZIN2, R3HDML-AS1, NPFFR1, DNAH6, CFAP53, XPR1, TTBK1, FAM227B, RING1, ENSG00000259641, CFAP126, ZNF324, PPT2, LMNA,
AREG, PHOSPHO2, ZNHIT1, ENSG00000261147, IL5, ENSG00000263934, AGBL3, PPAN-P2RY11, CDC40, POM121, PTPRS, PARP8, DAGLA, C22orf15, KCNJ9, DRC7, DNAJC7, CDK5RAP1, ENSG00000145075, ZBTB37, MAN1B1-DT, ENSG00000258325, ENTPD7, CACUL1, MAPRE2,
TEDC1, WDTC1, VEGFB, DCAF12, TIMM44, SNX10-AS1, BSN, DPY19L2P2, MORN4, CLASRP, AC114271.1, G3BP1, FRMD3-AS1, C2orf42, MIR3913-1, STXBP4, DNAH11, ZC2HC1C, DAG1, LINC01547, CHMP4B, ZNF444, STK16, CHIC2, DHX9,
EDC4, AL035420.3, RRAGA, RGS3, POLL, SPATA2, TVP23C, TSFM, AC005332.1, CIAPIN1, GOLM2, RAD50, PRXL2A, FBXL2, CCDC30, HCG18, RLIM, DNAH3, MRPS33, CNPY2, NYAP1, PGK1, FAM151B, CENPS-CORT, SLC39A3,
STK35, ZNG1B, STX18-AS1, SEC61A2, GPSM3, CCAR2, DNAL1, CPLANE2, TMEM139, CIMIP5, ENSG00000253603, DRC10, ATP5MC2, ZP1, DXO, ADGRB3, ABCD1, PHC1, TPCN1, LRRC70, ENSG00000215447, CCNO, TTC23L, UBASH3B, BRAF,
DCAF15, NELFA, MIR9-3HG, EPB41L4B, LOC122526780, SQLE-DT, GLT8D1, L3HYPDH, DYRK1A, PRDM11, ENSG00000214347, CEP89, ENSG00000224916, PSMA3-AS1, STK11IP, CHN1, ZSCAN5A-AS1, HPCAL1, TMCO6, PROSER3, TFIP11-DT, MKRN2, AL590822.1, HHATL-AS1, HNF4A,
ENSG00000258813, ZNF57, AC025766.1, CFAP210, ARFGAP1, ETNK2, AKIRIN1, ENSG00000258380, LINC02018, AC008897.2, PSME3IP1, MCCC1, EFNA3, ZFR, FIG4, BCL6, ENSG00000272822, CDADC1, PTGES3L, AC025287.2, AGBL2, POLR1C, MIA3, DNAJC27-AS1, STK33,
MCFD2, FAM81A, BBS7, WASF1, RNVU1-19, LINC01278, ZSWIM1, ENSG00000229582, ENSG00000267416, KLF2, ENSG00000214439, LHFPL5, ZMAT2, CGGBP1, TTC12-DT, LOC100652758, SYNGAP1, CHCHD3, LRRC23, NPRL3, XRCC1, ZDHHC11, TMTC3, DMTN, FASTKD2,
NLRP1, SPATA33, SDHC, GOT1-DT, ENSG00000140650, RFC5, TTLL11, CEP295NL, ENSG00000228616, PES1, POLR1F, TASP1, HSP90B1, COPS5, RPL23AP79, ENSG00000264538, PGBD5, PITPNM1, DYNLT4, PEX11A, ZNF169, AC013565.3, POLR2F, METTL15, ITGB3BP,
FBXO36, CFAP61, GLB1L2, NR2F1, SENP2, DZIP1, DNAJC25-GNG10, ENSG00000269755, NARF-AS2, CNTD1, DAD1, HAT1, CARS1, CIMIP2C, CFAP141, FAM234A, ENSG00000144785, ENSG00000257155, ABAT, SPEF2, ENSG00000261485, WDR47, NEURL2, MIPEPP3, C19orf44,
USP2, OLFM1, MIR7-3HG, TULP3, DYNLT1, KCNIP4, ANKRD42, ST13, ARID4A, STAT3, PRDM4, ZNF341-AS1, CNOT12, ZNF213-AS1, ENSG00000267002, TYW2, GET1, TBC1D9-AS1, MORN3, IFT88, TLE6, KIF14, LOC124904795, RNU4-2, AK2,
CEP152, CCDC198, LINC00112, ERBB4, MLEC, RPP38-DT, RNASET2, ATP5F1B, CLHC1, ENSG00000229539, SRFBP1, TXNDC17, AF111169.2, UFSP2, CCDC150, ENSG00000224647, PIGA, TRAPPC11, AARS2, LINC02614, ZBBX, EIF2S2, SCARNA13, IQCH, GAR1,
AC114401.1, FAM47E, SMC4, CYC1, HEXIM1, LRRIQ3, AL354919.2, SSH2, IFT74, MAGOH-DT, EOLA1-DT, CARS2, LZTFL1, PSMB7, KIAA1671, TM9SF2, MAPRE3, SNORD54, ZNF837, UBXN6, CYB5D1, LIN54, SSBP1, AC145124.1, COQ9,
RPA3, BMI1, MAPK11, TRDMT1, ENSG00000231154, ARL2BP, HECTD1, KRT8, ZNF497, NEURL1, CGB7, GCC2, LOC107984948, RPN1, EIF4G3, RFX1, PALM3, NQO1-DT, ENSG00000237301, LMNTD2, NRL, FAM222A-AS1, MIB2, GRWD1, CPLX2,
SPAG16, ENSG00000282836, ZNF653, ENSG00000228015, CFAP57, ABLIM2, WDR19, DRC2, DNAJC1, GOLGB1, WDR54, GTF3C1, MIR191, AC073508.3, SMARCAD1, DNAJB13, ENSG00000272980, SKIC2, DIAPH1, ARHGAP4, PRKCSH, CBY1, WARS2-AS1, NPHP4, TOMM7,
SPACA9, PAK4, VTA1, LPXN, TMEM250, DNAAF11, ORAI3, MAPK15, MYO15B, ENSG00000259522, PTPN4, LNP1, CHMP1A, RNF25, ZNF775-AS1, RNU5F-1, PDXP, TADA2B, YARS1, WDR11-DT, Z94721.1, LINC02288, ENSG00000267594, HSPA1A, CIBAR1,
ENKUR, KLF4, MYOM3, MAPK10, RCAN3, GVQW3, AC073389.1, ICA1L, FAM86KP, ZNF19, POLR2J, SLC30A7, SOX9-AS1, LINC02453, TTLL13, FANK1, NET1, JUNB, MORF4L2, FOXJ1, SDCBP, IZUMO4, P4HA1, AL592146.1, ZDHHC23,
CCDC28A-AS1, NPHP1, CDKN2A, SMPD3, WIZ, POLR3H, RAP1GAP, SFXN2, NDUFC1, NRSN2, NUCB2, KANSL3, CCDC34, ENSG00000230124, ENSG00000267737, MIR7-3, NUF2, CFAP276, FST, ENSG00000270136, IFT38, SIRT1, C3orf38, CCNYL1, GPN1,
PRR36, DYNLRB2, H2BC5, GATAD2A, AGPAT1, MIPEP, CAND1, STXBP5L, RNF182, STPG1, GNAS, LRP3, ARG2, TMED10, RN7SL1, ZNF774, CHPF2, ATP6V1D, SLC60A2, USP2-AS1, ECD, PPM1G, SKAP1, TMPRSS5, MTAP,
AC022007.1, PCSK1N, YIPF3, ODF2, PRKCG, CFAP69, GEMIN8, U2AF1L4, ELMOD2, AC044849.1, CCDC74A, KCTD17, ZNF324B, BBS2, RGL1, MRPS21, RREB1, AC009163.7, OVCA2, SMC1B, LCA5, GTF2F1, PIGBOS1, LRRC51, ZC3H10,
NOL4L, AP001107.5, IRAK1BP1, TRAF1, RSPH14, EFL1, MAPKAPK3, MRPS31P5, SDE2, VAC14, ENSG00000259235, MAN1B1, WDR27, ALMS1, JAM3, ADGB, UBB, UBC, LENG8, KIF3B, NAA15, CHERP, AC020922.4, SYS1-DBNDD2, ZC4H2,
ZNF713, SCAMP5, CHCHD5, CYSTM1, TMC6, AC007637.1, SETD4, MCAT, LINC00479, C12orf76, LOC105370103, ZNF776, TECR, HSDL1, CSNK1G1, FAM8A1, ZC3H3, PRPSAP1, PACRG, MAK, CHD1L, APLP2, CBLB, UNC13A, ECT2,
ENSG00000250243, ENSG00000186369, SNORD26, RFK, SMC1A, MAN2C1, CDKL3, KNTC1, BOD1L1, SDCBP2-AS1, AKAP11, LRRC9, MYO5B, C2orf92, MRPS2, LOC101926907, AC142472.1, ZFHX3-AS1, CCDC40, DNAH2, ABCB6, MRPL53, ODAD3, UNC45A, SVOP,
WFDC3, AGBL4, AP2A1, CCNO-DT, SPAG1, ZDHHC1, CCDC175, FAM174A, NSDHL, TBCB, CDK9, CNPY4, DUSP3, STK36, VCF2, TAGLN2, VRK1, SF3B5, UVRAG, CANX, ENSG00000224786, MVB12A, DNAI4, AL353708.3, AHI1,
RALB, JKAMP, CDC37, RLF, ENSG00000196096, TRIM41, CCDC92, MPZL3, CTDSP1, SNORD118, AC021016.3, RASGEF1B, RARA, IQCK, TRIP12, RNU7-195P, FAM86B2, CFAP298, CFAP73, DYRK3, STK32C, IFT140, IGSF11, CFAP92, DNAL4,
DSG1-AS1, AP4M1, PRADC1, CEP164, PCNX4-DT, ROCK2, FPGT-TNNI3K, SCAMP1-AS1, DRAP1, CCDC160, ELF3, PSMC3IP, CFAP206, NR2F2, MIMT1, SMPD2, SLC45A4, ASB13, TXNRD1, DLAT, SLC1A3, LNC-LBCS, GRM2, ACOT12, RESP18,
MYO10, GIHCG, ENSG00000253552, GRIA2, RUNDC3B, C16orf46, MARK3, TENT5C, FAM227A, PPIL6, ENSG00000256500, TRMT61A, BCKDK, TOGARAM1, BBOF1, ENSG00000258752, FBXL14, POLI, ENSG00000238045, SPMAP2L, CEP112, BICDL1, ZNF84, TUBE1, PANO1,
NUMBL, MEF2C, KLF13, PDE6D, UBE4B, COPS2, TPGS1, ENSG00000261420, CNNM4, FBLN5, ZNF709, CFAP70, NKAPP1, LENG1, CIMAP1C, TMED8, CPD, PPP2R1A, CHST14, COMMD2, FAM86B3P, RNU7-27P, TMEM186, ENSG00000159239, CENPS,
HADHA, ADK, FOXN2, ENSG00000260927, AP000936.1, WDR25, RPS7, DPY19L2, FAM86EP, CFAP52, TRIM36, PPAN, CISTR, TTC5, AANAT, NCOR2, APTX, PRR29, GUSB, AL135960.1, MNT, DDX31, WRAP53, ZNF473, ENSG00000224758,
ODAD4, TSPAN3, ZZEF1, ZNF432, PTPRN, AC067930.1, ZNF688, SCUBE3, WIPF2, SOX2-OT, PSENEN, CALY, TTF1, HTR1A, GOLPH3L, ENSG00000258186, TXNDC15, MOB3A, SMG7, S100PBP, TTC7B-AS1, PIBF1, ENSG00000279306, MARCHF3, TTLL1,
PFKFB2, VAX2, ADGB-DT, WWP2, RNA5SP60, PLEC, HS2ST1, CFAP144, ARMH1, HYDIN, C6orf62, DNAJC25, C19orf73, ERCC1, NEK4, GK, VPS51, CDC37L1, AC120024.1, OTUD6B-AS1, GPATCH2, GTF2E2, NTSR2, COQ8B, PRUNE1,
UBR7, OTUB1, PDZD7, PCNX4, NDUFA2, PNP, TMF1, SPCS2, PATZ1, HSD11B1L, GGPS1, CCND3, RUNDC1, STAT6, MED29, CTNNA2, ENSG00000228242, ANKRD42-DT, RAI14, RFX2, NAGS, SWT1, CXXC1, IQUB, TNKS,
TMX4, ODC1, MARCHF4, RBM23, ACE2, ENSG00000197912, MIR100HG, C20orf96, SREK1, OAZ1, GRM1, ENSG00000279257, PRPF4, YWHAZ, SLC12A1, CNDP2, TVP23B, TEKT2, RBM28, CRNKL1, SNORD59A, AL691403.2, ENSG00000228201, NELFE, TMEM237,
RBBP6, MLF1, ENSG00000268643, CFAP119, LRRC46, ENSG00000232098, ENSG00000249085, LUC7L, RFC2, WEE2-AS1, MSH5-SAPCD1, ZC2HC1A, ENSG00000245059, GDE1, RRAGC-DT, POLR3C, GDPGP1, ZNF225, ENSG00000271810, HMGCR, FAM167A, HINFP, ASB1, SYVN1, AKAP13,
ISOC2, AC012313.7, TMEM62, BBS1, TTLL10, AC132872.1, AL590714.1, NKAIN4, DPM1, ENSG00000280893, ENSG00000251685, TBC1D16, ZNF607, EML1, PARD6G-AS1, AC090948.2, GLCE, CCDC181, BCL2L1, CEACAM21, DNAJB1, CSTF2, KIAA0232, ENSG00000260493, P2RX6,
SPEF1, CHURC1-FNTB, RSPH1-DT, CTXN2, CSTF1, TP53, CHRAC1, LMTK3, DNAH9, SLC4A8, DNALI1, ENSG00000279663
